Organism: Mus musculus
Source: Mouse Genome Informatics, Mammalian Phenotype annotations of single-gene genotypes

Genes whose perturbation gives this phenotype (3):
- Bey (bulgy-eye): Bey/Bey<+> PMID:9626498
- Fgf9 (fibroblast growth factor 9): Fgf9<Eks>/Fgf9<Eks> PMID:12140681
- Fgfr1 (fibroblast growth factor receptor 1): Fgfr1<tm2.1Cxd>/Fgfr1<+> PMID:10942429

Phenotype: premature sagittal suture closure
early closure of the sagittal suture of the skull; premature closure of this suture results in a long, narrow, and boat-shaped skull (scaphocephaly)
Identifier: MP:0030354
Synonyms: early fusion of sagittal sutures; interparietal suture synostosis; longitudinal suture synostosis; parietal suture synostosis; sagittal craniosynostosis; sagittal suture craniosynostosis
Parent terms: is a premature cranial suture closure
